Disease: cerebellar ataxia type 47
Species: Caenorhabditis elegans
Database: Alliance of Genome Resources disease annotations
Description: An autosomal dominant cerebellar ataxia characterized by adult onset of slowly progressive cerebellar ataxia or in some cases earlier onset of ataxia accompanied by delayed motor development and short stature that has material basis in heterozygous mutation in the PUM1 gene on chromosome 1p35.2.
Identifier: DOID:0111743
Synonyms: PUM1-associated developmental disability-ataxia-seizure syndrome; SCA47; spinocerebellar ataxia 47; spinocerebellar ataxia type 47
Parent terms: is a autosomal dominant intellectual developmental disorder; is a autosomal dominant cerebellar ataxia
Evidence codes: IEA electronic annotation

Associated genes (1):
- puf-9 (PUM-HD domain-containing protein): implicated via orthology, IEA based on PUM1 (Hsa)
